Organism: Homo sapiens
Source: miEAA, miRBase Seed family mature

microRNAs (1):
- hsa-miR-22-3p

microRNA set: AGCUGCC
